Gene list: dna replication
Species: Homo sapiens
Database: Harmonizome dataset GO Biological Process Annotations 2015
Description: The cellular metabolic process in which a cell duplicates one or more molecules of DNA. DNA replication begins when specific sequences, known as origins of replication, are recognized and bound by initiation proteins, and ends when the original DNA molecule has been completely duplicated and the copies topologically separated. The unit of replication usually corresponds to the genome of the cell, an organelle, or a virus. The template for replication can either be an existing DNA molecule or RNA. (Gene Ontology, GO_0006260)
Link: http://amigo.geneontology.org/amigo/term/GO:0006260
Set type: biological process

Genes (168):
ACHE, ADRA2A, ATR, ATRIP, BAZ1A, BRCA1, CCDC88A, CDC25A, CDC25C, CDC45, CDC6, CDC7, CDK1, CDK2, CDK2AP1, CDT1, CHAF1A, CHAF1B, CHEK1, CHTF18, CINP, CLSPN, CNOT12, DBF4, DKC1,
DNA2, DNAJA3, DNAJC2, DSCC1, DTD1, DTL, DUT, E4F1, EGF, FAM111A, FEN1, FHIT, FYRD1, GINS3, HELB, HUS1, IGF1, IGHMBP2, ING4, ING5, INO80E, KAT7, KCTD13, KIN, MCM10,
MCM2, MCM3, MCM3AP, MCM4, MCM5, MCM6, MCM7, MCM8, MCM9, MCMBP, MCMDC2, MGME1, MRE11, NAP1L1, NASP, NCOA6, NEXMIF, NFIA, NFIB, NFIC, NFIX, NOL8, NT5M, NUP98, ORC1,
ORC2, ORC3, ORC4, ORC5, ORC6, PCLAF, PDGFB, PINX1, PNKP, POLA1, POLA2, POLB, POLD1, POLD2, POLD4, POLE, POLE2, POLE3, POLG, POLG2, POLH, POLI, POLK, POLL, POLN,
POLQ, POT1, PPIA, PRIMPOL, PTGES3, PTMS, RAD1, RAD17, RAD50, RAD9A, RAD9B, RBBP4, RBBP7, RBMS1, RECQL, RECQL4, RECQL5, REPIN1, REV1, REV3L, RFC1, RFC2, RFC3, RFC4, RFC5,
RMI1, RMI2, RNASEH1, RNASEH2A, RPA1, RPA2, RPA3, RPA4, RPAIN, RRM1, RRM2, RRM2B, SET, SIN3A, SIRT1, SLBP, SLC25A33, SLX4, SPHAR, SSBP1, SSRP1, STRA8, SUPT16H, TEFM, TEP1,
TERF1, TERF2, TERF2IP, TERT, TFAM, TICRR, TK2, TNFAIP1, TOP1, TOP1MT, TREX1, TWNK, TYMP, UPF1, WRN, WRNIP1, ZNF830, ZPR1
